pyrimidine ribonucleosides salvage I
Saccharomyces cerevisiae, YeastCyc, ConsensusPathDB

Genes (3):
CDD1, DAS2, URK1
